# autosomal dominant intellectual developmental disorder 43

Organism: Xenopus laevis
Source: Alliance of Genome Resources disease annotations
Evidence codes: IEA electronic annotation

An autosomal dominant intellectual developmental disorder characterized by delayed psychomotor development with impaired intellectual development and poor speech, hypotonia, and nonspecific dysmorphic features that has material basis in an autosomal dominant mutation of the HIVEP2 gene on chromosome 6q24.2.

Associated genes (1):
- hivep2.L (human immunodeficiency virus type I enhancer binding protein 2 L homeolog): implicated via orthology, IEA based on HIVEP2 (Hsa)

Identifier: DOID:0070073
Synonyms: autosomal dominant mental retardation 43; autosomal dominant non-syndromic intellectual disability 43; intellectual disability, autosomal dominant 43; MRD43
Parent terms: is a autosomal dominant intellectual developmental disorder
